Gene list: Malignant neoplasm of renal pelvis
Species: Homo sapiens
Database: Enrichr library PheWeb 2019
Set type: genes mapped to variants associated with a trait
Resource: http://pheweb.sph.umich.edu/

Genes (20):
VCX3A, KLHL30, BMX, DUSP6, CHSY1, FUT9, TBC1D22A, CFAP54, SLC10A2, FHIT, FKBP5, CDK17, NUP214, TMEM108, TMEM132D, PDK2, ZHX2, ACOT13, BZW1, UNC5B
